Disease: Neonatal Pulmonary Hypertension
Species: Rattus norvegicus
Database: Rat Genome Database disease ontology annotations
Identifier: DOID:9003515
Synonyms: PHN
Parent terms: is a primary pulmonary hypertension; is a Infant, Newborn, Diseases
Evidence codes: ISO sequence orthology

Genes annotated directly (1):
- Cps1 (carbamoyl-phosphate synthase 1): ISO from ClinVar PMID:12655559
